# clathrin coat of coated pit

Organism: Sus scrofa
Source: Gene Ontology annotations
Aspect: cellular component
Evidence codes: IBA biological aspect of ancestor; IEA electronic annotation

The coat found on coated pits and the coated vesicles derived from coated pits; comprises clathrin and the AP-2 adaptor complex.

Genes annotated directly (5):
- CLTB (clathrin light chain B): part of, IEA
- CLTA (clathrin light chain A): part of, IEA
- EPS15 (epidermal growth factor receptor pathway substrate 15): part of, IBA; IEA
- EPS15L1 (epidermal growth factor receptor pathway substrate 15 like 1): part of, IBA; IEA
- CLTC (clathrin heavy chain): part of, IEA

Further genes annotated to more specific terms (9):
AP2A1, AP2A2, AP2B1, AP2M1, AP2S1, PPP1R21, SLC18A3, STON2, TBC1D5

Identifier: GO:0030132
Parent terms: is a clathrin coat; is a plasma membrane protein complex; part of clathrin-coated pit
Child terms with annotated genes: AP-2 adaptor complex (10)
